Gene class: Mitochondria (subcellular location)
Species: Homo sapiens
Database: Human Protein Atlas

Genes (1132):
AKAP1, MRPL9, NRDE2, PFDN2, GRK6, SLC37A4, SDHAF4, SIRT1, GTPBP3, RSAD1, TTC32, MICU2, OAT, DHRS7, TBC1D15, GUF1, NDUFV3, BNIP3L, PTCD1, PYROXD2, NDUFA9, PSMB6, DMGDH, GLUD1, TIMM50,
TIMM10, ITGB5, ZNF467, SLC25A5, MRPL11, AMBRA1, GPT2, DAP, ABCB8, DPYSL4, UBE2H, TTC27, FOXN4, ETFB, GLDC, VPS35L, HINT3, MRPL18, PAGE5, GNG12, ICA1L, LDHD, IL18R1, DLD, ACO2,
NUDT9, CIAPIN1, COA1, LRRC36, MT-CYB, SLC22A4, INTS6L, DNAJA3, BPHL, ZMIZ2, GRSF1, MIEF1, HIGD1A, SLC25A44, RMDN3, ARGLU1, ANKRD52, AFG3L2, PDHA1, MTCH2, TMEM141, XK, SLC25A18, ZBED2, ADNP2,
GLRX5, C18orf63, CCDC51, MRPL40, KIAA0232, SLC25A34, SUCLG2, OGDH, FDX1, TGIF2-RAB5IF, SNPH, PSMB4, PALLD, STMP1, UQCRC2, ARMCX2, ADGRF4, NDUFC2-KCTD14, ADARB2, NACC2, NDUFS1, CLPX, IGSF22, PCF11, PHB2,
AMT, NDUFS2, PDK2, PCCA, IBA57, ANGEL2, ILF3, GFM2, SLC25A25, NNT, IFT56, HIBCH, RPL7L1, ENSG00000267740, CTU2, SLC25A23, DOP1B, ZBTB3, CYCS, OTC, COX6B1, ARMC1, ECHDC2, XAF1, NOL7,
DDAH2, SLC51B, CMC2, DARS2, KCTD12, DAND5, KCTD6, RMND1, KLC2, NDUFA11, USP48, MPPED2, FBXW5, TNNC1, ISL1, SLC6A17, TRIM3, HSCB, DDT, PPP1R3E, GATM, FAM110B, MIPEP, ACSF3, TUFM,
TTC9B, LIAS, TMEM11, SYNJ2BP, DMAC2, MT-ND4L, MRPL38, ZNF223, ARL6IP4, GFER, MCU, HPDL, RNF115, SPATA31G1, BCL2L13, SFXN2, SLC11A2, RHOT2, CKAP4, BCL2, CKS2, OPA1, RCAN2, METTL4, SDHAF3,
MIMS1, WDR70, UQCC3, C5orf46, EIF2AK3, TMLHE, SRBD1, SLC25A6, SLC25A14, HSPA9, YJEFN3, ACAT1, TMEM179, PRR19, ISOC2, MRPS7, SMDT1, RPUSD4, UCP2, DAP3, HK1, MRPL47, CARS2, TRAP1, BCL2L11,
NUBPL, KCNMB3, GLS, C2orf68, NDUFAF8, CYP27A1, NR3C1, TFCP2L1, MYOM2, UQCC2, MIGA1, NARS2, PEMT, FH, PLEKHJ1, PDPR, MRPL42, OTULIN, RTKN2, ARL2, FAM124B, YRDC, SLC11A1, GSTP1, THAP3,
ZNF862, WSB1, CWC15, YIPF2, NHLRC4, DLST, NDUFB5, CLPP, NDUFC2, TXNRD2, PMPCB, GDAP1, MCCC2, CEACAM19, PGD, DLAT, NDUFV1, ADAMTS12, FAM181B, FBXL12, BCL2L1, PLXNC1, SLC25A52, COA7, AK3,
CORO7-PAM16, IARS2, GPR87, MRPS16, ANKRD33B, MYL3, PDCD2L, PTPMT1, ATAD3A, THNSL1, GLUD2, COXFA4L2, MFF, IMMP2L, AARS2, SPSB3, C6orf118, ABCB7, ATAD3B, LRP12, SUV39H2, MYCBP, TOMM22, ZNF608, IFI6,
BCAT2, PPP1R3D, PCBP3, UNG, MTX2, GTPBP8, BMP6, ZNF217, DBT, FOXK2, GPAM, A4GALT, IFT140, MTPAP, PDZRN4, APOO, DHODH, SBK3, AFMID, CYP11B1, SACK1F, IDH3A, MRPS34, EIF4E2, RAD51,
ECHS1, GPAT2, IVD, NDUFA10, CHCHD3, UGT8, ACADM, MPC1, SP140, HIGD2A, TRABD, CYC1, ATP5PB, FRAT2, PSMG4, MORC3, TMEM144, NLRP4, LGALS2, TEX10, B3GNT4, COASY, GRPEL1, LETM1, PCYOX1L,
CPT2, GCDH, PAPSS2, RIMS3, C10orf71, NDUFA7, ASPNAT, FOXRED1, POU5F1B, ZNFX1, COX6C, EFNA2, AIFM1, IMMP1L, CARNS1, SLC41A1, RNF138, LONP1, ACSL4, PRORP, ATAD1, S1PR4, MTNAP1, PDE1C, MRPS31,
KLC4, MCUB, MTX1, MRPS9, TOMM70, CYP1B1, SDHAF1, ATAD3C, SLC25A19, ARHGAP20, PNKD, ERAL1, GPAA1, LRIT3, MCAT, DDX49, CCM2, BDH1, TNRC18, MRPL48, METTL25, CYP24A1, TYW5, SFXN5, HCCS,
SLC27A3, MRPS27, PLD5, UQCRC1, MOCOS, ATP5PF, PACS2, SLC25A24, ANKRD63, CYP2E1, MAFF, TFAM, ANKRD44, CPOX, ATP5F1D, CYP11B2, BOLA3, NDUFB6, MRPL45, NDUFAB1, UPP2, DIABLO, PTRH2, PPM1K, CHCHD1,
LANCL3, SLC25A13, ATP6V1C2, ZZEF1, SMPDL3A, GIT1, RASSF8, HDGFL2, CNKSR3, HMGN5, NLN, SETD3, HTD2, COX15, UQCRQ, PRDX5, RGS7, DNA2, ELK3, MALSU1, MRPL54, HAX1, ALDH1B1, SUCLA2, MRPL22,
MRPL15, ARMCX1, SFXN1, FBP1, CCR7, C14orf119, DNAJC11, FRMPD3, SLC30A9, MRPS14, CREBZF, PCK2, AGK, ABHD10, DYNC2H1, MORN1, ETFDH, BTN2A2, HTRA2, ZNF710, PRKAG3, CAPN10, TOMM5, PDHB, AFF1,
SLC25A10, ADCY1, MRPS28, DIP2A, ACO1, NLGN2, ETFA, OCIAD2, ALDH18A1, ZNF48, CTPS2, PLK2, NDUFA12, SP9, MFN2, ACAD9, ACAA2, OSGEPL1, SOX4, RALGAPA1, PDP2, MYD88, RTKN, TIMM29, SLC3A1,
PC, DGKA, NDUFV2, PPA2, COQ9, HRC, PAK5, ACOT8, CHCHD6, GLCE, ATP5IF1, SARS2, TMEM71, APOOL, MCCC1, NDUFA1, COA4, CCDC184, POU5F1, DEPP1, PDP1, ETHE1, SMIM12, GMPS, ECH1,
TMEM223, BID, NADK2, CEND1, FAM162A, MAIP1, SYNJ2BP-COX16, CHCHD4, DMRTA2, SPMIP4, STARD7, DRC8, GPN1, NDUFB4, COQ8B, ALDH4A1, TEFM, PRDX1, NIT1, MRPS18B, COX10, SLC25A20, MYH10, TRAM1L1, PGM2L1,
CDRT4, CPT1A, TRMT10C, OMA1, DNASE1L2, TAOK3, RASGEF1C, MMAB, CS, SDC3, PCDHA5, TMEM126B, RAD51C, SPACA7, AIFM3, PLAAT3, SAMM50, P4HA1, TPPP, MTERF1, XPNPEP3, EML6, BRI3BP, ENSG00000111780, NDUFB11,
SDHAF2, MRPL23, MRPL2, BRPF3, CMPK2, CHAC1, NOD1, COXFA4, HS2ST1, MICOS13, PFKL, MAOA, NDUFAF4, JARID2, MTHFD1L, VPS13A, ME2, MRPS15, MYORG, CASP8, MRPL20, TMEM70, GCAT, MCL1, VWA5B1,
IDNK, COA6, SLC6A13, POLR1G, ENSG00000274944, EXD2, COX17, SLC6A14, PHB1, NIPSNAP2, FDXR, SLC6A2, SLC44A1, CREB3L4, CYP19A1, MRPL57, AGPAT5, OXCT1, NDUFA8, UQCRFS1, SIAH1, ZNF7, GADD45GIP1, LRRIQ4, TFB2M,
CASP14, SNX19, MRPL21, ATPAF1, SFXN4, FKBP8, RRP15, MUL1, NOA1, SH3GL3, GREB1, ARID4B, CTDSP2, MRPL37, MTRFR, MICU1, KCNJ3, ANAPC2, ASB18, MT-ND4, SLC25A42, ALDH6A1, AK4, SEL1L3, PILRB,
SLC25A31, HDHD5, ATP5MK, ACADSB, HSPB6, HMGCS2, ARG2, CCDC191, NDUFC1, TIMM23, ATP5MJ, ZKSCAN1, SSBP1, ZNF782, DHRS3, MYMX, TSPO, SFXN3, NAGS, BAD, ZC2HC1C, MGST1, L2HGDH, PIWIL4, GSE1,
NGRN, SDHB, MTHFD2, PRELID1, ZNF26, EIF4EBP2, KLHL29, MACC1, RNF10, DDX28, HEATR1, ALDH1L2, MRPL34, DEGS1, GTPBP6, SCO2, TMPPE, ZNF230, SLC25A51, LYSMD2, BCKDHB, LUC7L, ECI2, AK4P3, COA3,
WIPF3, PAGE1, AURKAIP1, MRPS21, PUS1, ENSG00000255639, MTARC1, SLC25A36, PINX1, TIMM8A, TCIRG1, SLC22A5, LETMD1, DMAC2L, HSPD1, PPIF, C10orf67, MPDU1, NDUFA5, FXYD2, ZCCHC24, VDAC3, HADH, BRD8, COX16,
ARMC10, MGME1, FASTKD1, ZNF211, IMMT, TSFM, MRPL1, TYW2, MRPL50, ZNF428, DHTKD1, SLIRP, CPNE2, NRP1, CALHM2, MRPS25, MRPS35, MRPL10, PIK3CA, LTAP1, IRX6, KATNAL1, NDUFS8, TIMM44, HINT2,
HADHB, SLC25A4, COQ3, CASP3, AS3MT, LRRC28, MTERF4, MECR, NDUFS4, VASN, KIAA0930, IDH2, TIMMDC1, DNLZ, ENY2, ITPK1, ATP5PO, HK2, LRRK1, NDUFAF2, DTYMK, VPS26C, RBFA, MTFP1, SARDH,
XKR9, MRPL51, TBC1D32, TFAP4, PGF, RPS6KA6, MRPS10, TMEM132A, MTX3, PDHX, DHRS2, PITRM1, PNPLA3, COX14, CASP2, HADHA, GLOD5, ZNF534, MRPL36, PYCR2, SDHA, ATP5MF, SS18L2, ABLIM2, M1AP,
TIMCC, MSANTD2, CHCHD10, DCAF15, IDH3B, TOP1MT, LINGO3, PPOX, OXSM, TRIT1, TOMM6, AREG, NDUFB1, ZMAT2, QTRT1, TACO1, ATP5MF-PTCD1, PPFIBP2, HHIPL2, MRPL28, TRIAP1, FRMD6, TRAF6, SLC25A32, MRPS5,
MYBPH, HIGD2B, MBLAC2, TRPT1, ATP5PD, MTIF3, SPATA18, CARD19, COX5B, PHYKPL, RAB5IF, MRPL19, PNMA6A, TMEM176A, NDUFAF1, MYO19, ENSG00000268083, GATB, MTFR1L, COQ4, PMPCA, OXA1L, CDK5RAP1, KIF16B, ACADS,
MRPS22, COX6A1, SDS, PLEKHO1, MFN1, CHST1, ZNF19, NGDN, POLRMT, MICOS10, TOMM20, COQ5, MRPS6, SPMIP5, POLDIP2, DCAF5, ECI1, PRODH, FAM234A, MAVS, RARS2, HSPBAP1, HELB, MRPS11, DHFR2,
SELENOO, GART, AIM2, MRPL12, TLE4, FMC1, ACOD1, GLUL, PCMTD2, MXRA5, YME1L1, MRPS23, MT-CO1, CISD1, PDPN, DHX30, FGFR1OP2, RDH13, GPX4, NT5DC3, ZNF875, EXOG, ADAM28, PLGRKT, COX20,
SHMT2, NME4, BCKDK, UBE3B, GPD2, MRPL39, SLC25A37, PDF, ZNF625, FAHD1, PUS10, ATP5F1A, REXO2, DHFR, ANKRD34C, EARS2, ANKRD34B, CD300C, MANBAL, WARS2, CD72, ADCY4, ZNF615, CASP9, CYB5R1,
LACTB, MBTPS2, CCDC90B, IKBIP, HARS2, HEATR6, CA5B, MPST, MRPL52, IFIT3, MRPS26, SLC25A27, IMPA2, MTIF2, SUCLG1, ATRNL1, TAGLN, ATP5MGL, ACOT1, AASS, DPY19L2, TXN2, NSD3, ALKBH7, FASTKD3,
RTP3, CMSS1, MRPS2, NLRX1, AK2, LRP4, RICTOR, USP54, PACRG, PNPT1, MRPL46, CHDH, SLC25A46, SLC25A26, ENSG00000285827, NDUFA2, RPGR, MRPL43, PHYHIP, KGD4, MRM1, AC004556.3, ABHD11, IDH3G, UQCC6,
MRPL53, CIBAR1, TIMM17A, POLG2, HKDC1, CAMTA2, MXD1, TRNT1, FHIP1B, TOMM40, SPATA9, INTS14, ACSS3, PET100, MRM3, COQ8A, APBB2, NDUFS3, ABAT, SLC25A16, DOK7, KCNAB3, CARD16, MARCHF5, PAM16,
CASQ1, NDUFB8, ENSG00000262660, ZNF445, ATP2B4, ENSG00000285982, FASTK, DEPTOR, ATP5ME, CD101, SUPV3L1, AC007325.2, ORAI2, DECR1, CMC4, FXN, ENSG00000283765, CHCHD5, ZNF596, SAMD13, CREBL2, GRPEL2, GATD3, ATP5MG, LRRC57,
FASTKD4, SARM1, CHCHD2, NMNAT3, TIMM13, HSDL1, MTERF3, NAT14, ZNF200, LRPPRC, PLAAT2, FAM171B, CCN6, ACSL5, ATP5F1B, PTCD3, ANAPC13, UGP2, TST, METTL27, SLITRK3, TOMM34, ALAS1, ACOT2, MRPL44,
ZNHIT3, COX4I1, YKT6, GFM1, DPF1, UQCC5, ZBTB6, SLC25A3, PDHA2, QDPR, SOD2, PARP9, TIMM9, TMEM18, SLC25A35, MRPL14, ZNF787, PGAM5, PDK3, GPATCH8, TIMM17B, KCTD18, MTG1, NDUFB9, ABCB6,
ALDH5A1, MGARP, GREB1L, TMCO6, APCDD1L, FOXB1, ALKBH3, MRPL41, TRMT61A, SIAH3, C5orf63, GTF3C4, LMTK1, ACKR4, ISCU, CCDC120, WDR26, TRMU, FIS1, S100A10, D2HGDH, CKS1B, NDUFA13, PLSCR3, ATG4D,
MRPL58, JTB, PPCS, SERPINB7, AMMECR1, LARS2, SLC27A1, TTC19, FN3K, NDUFB2, ALDH7A1, PARL, ACADVL, PCDHAC2, THAP9, GHITM, SIRT5, POLG, SQOR, MDH2, TAPBP, RNF144B, DEFB119, EFCAB5, ARMC12,
FASTKD2, SMYD2, MIX23, MTFR1, FAM167A, VDAC2, EFEMP1, HNRNPLL, SLC25A22, ENSG00000267561, PARS2, ICAM3, GLYATL2, GJB2, PRDX3, MMUT, YARS2, VARS2, C1QBP, SPATA2L, HRNR, ENSG00000269547, HIVEP1, COX7A2L, COA5,
PCP4L1, HEXD, HSDL2, TXNDC16, TMIGD1, TTLL4, SGIP1
